Annealing helicases (AHEL)
Drosophila melanogaster, FlyBase gene groups

Identifier: FBgg0001596
Parent terms: subgroup of Nucleic acid conformation isomerases (NCISO)

Members (3):
- RecQ4 (RecQ4 helicase)
- Blm (Bloom syndrome helicase)
- Marcal1 (Marcal1)
